Organism: Mus musculus
Source: miEAA, miRWalk GO mature

microRNAs (61):
mmu-let-7b-5p, mmu-let-7d-5p, mmu-let-7e, mmu-let-7e-5p, mmu-miR-101a-3p, mmu-miR-103-3p, mmu-miR-106b-5p, mmu-miR-107-3p, mmu-miR-122-5p, mmu-miR-124-3p, mmu-miR-125b-5p, mmu-miR-136-5p, mmu-miR-145a-5p, mmu-miR-146a-5p, mmu-miR-149-5p, mmu-miR-15a-5p, mmu-miR-16-5p, mmu-miR-17-5p, mmu-miR-181a-5p, mmu-miR-190a-5p, mmu-miR-195a-5p, mmu-miR-19b-3p, mmu-miR-200a-3p, mmu-miR-200b-3p, mmu-miR-200c-3p,
mmu-miR-206-3p, mmu-miR-20a-5p, mmu-miR-210-3p, mmu-miR-219a-5p, mmu-miR-223-3p, mmu-miR-24-3p, mmu-miR-26a-5p, mmu-miR-297a-5p, mmu-miR-298-5p, mmu-miR-29a-3p, mmu-miR-29b-3p, mmu-miR-29c-3p, mmu-miR-301b-3p, mmu-miR-30e-5p, mmu-miR-324-3p, mmu-miR-328-3p, mmu-miR-33-5p, mmu-miR-340-5p, mmu-miR-34a-5p, mmu-miR-34b-5p, mmu-miR-34c-5p, mmu-miR-351-5p, mmu-miR-362-5p, mmu-miR-370-3p, mmu-miR-425-5p,
mmu-miR-429-3p, mmu-miR-451a, mmu-mir-483, mmu-miR-503-5p, mmu-miR-541-5p, mmu-miR-665-3p, mmu-miR-758-3p, mmu-miR-7b-5p, mmu-miR-9-5p, mmu-miR-93-5p, mmu-miR-96-5p

microRNA set: GO0005887 integral to plasma membrane
